regulation of translational initiation
Escherichia coli K-12, Gene Ontology annotations

Any process that modulates the frequency, rate or extent of translational initiation.

Identifier: GO:0006446
Parent terms: is a regulation of translation
Regulates: regulates translational initiation
Child terms with annotated genes: negative regulation of translational initiation (9); positive regulation of translational initiation (1); regulation of cytoplasmic translational initiation (1)
Aspect: biological process
Evidence codes: IBA biological aspect of ancestor

Genes annotated directly (1):
- yigZ (IMPACT family member YigZ): involved in, IBA

Further genes annotated to more specific terms (9):
csrA raiA ratA rplA rpmE rpsD thiC thrS yoeB
